Organism: Mus musculus
Source: Alliance of Genome Resources disease annotations
Evidence codes: IEA electronic annotation

Associated genes (16):
- H2-Q6 (histocompatibility 2, Q region locus 6): implicated via orthology, IEA based on HLA-B (Hsa)
- H2-K1 (histocompatibility 2, K1, K region): implicated via orthology, IEA based on HLA-B (Hsa)
- H2-M3 (histocompatibility 2, M region locus 3): implicated via orthology, IEA based on HLA-B (Hsa)
- H2-Q1 (histocompatibility 2, Q region locus 1): implicated via orthology, IEA based on HLA-B (Hsa)
- H2-T23 (histocompatibility 2, T region locus 23): implicated via orthology, IEA based on HLA-B (Hsa)
- H2-Q8 (histocompatibility 2, Q region locus 8): implicated via orthology, IEA based on HLA-B (Hsa)
- H2-L (histocompatibility 2, D region locus L): implicated via orthology, IEA based on HLA-B (Hsa)
- H2-Q7 (histocompatibility 2, Q region locus 7): implicated via orthology, IEA based on HLA-B (Hsa)
- H2-M10.4 (histocompatibility 2, M region locus 10.4): implicated via orthology, IEA based on HLA-B (Hsa)
- H2-Q2 (histocompatibility 2, Q region locus 2): implicated via orthology, IEA based on HLA-B (Hsa)
- H2-M10.2 (histocompatibility 2, M region locus 10.2): implicated via orthology, IEA based on HLA-B (Hsa)
- H2-Q4 (histocompatibility 2, Q region locus 4): implicated via orthology, IEA based on HLA-B (Hsa)
- H2-M10.1 (histocompatibility 2, M region locus 10.1): implicated via orthology, IEA based on HLA-B (Hsa)
- H2-Q10 (histocompatibility 2, Q region locus 10): implicated via orthology, IEA based on HLA-B (Hsa)
- H2-D1 (histocompatibility 2, D region locus 1): implicated via orthology, IEA based on HLA-B (Hsa)
- H2-M2 (histocompatibility 2, M region locus 2): implicated via orthology, IEA based on HLA-B (Hsa)

Disease: thrombophlebitis
A phlebitis that results from a blood clot in the vessel.
Identifier: DOID:3875
Synonyms: phlebitis and thrombophlebitis of superficial vessels of lower extremities; phlegmasia alba dolens; superficial thrombophlebitis of leg; thrombophlebitis of a superficial leg vein; thrombophlebitis of superficial veins of lower extremity
Parent terms: is a phlebitis; is a Venous Thrombosis
